Organism: Homo sapiens
Source: DisGeNET, curated associations
Class: Neoplastic Process

Associated genes (36):
- CTNNB1 (catenin beta 1): score 0.36; CTD; 2 papers
- APC (APC regulator of Wnt signaling pathway): score 0.31; CTD; 5 papers
- ALOX5 (arachidonate 5-lipoxygenase): score 0.30; CTD; 1 papers
- ATP1A1 (ATPase Na+/K+ transporting subunit alpha 1): score 0.30; CTD; 2 papers
- ATP2A3 (ATPase sarcoplasmic/endoplasmic reticulum Ca2+ transporting 3): score 0.30; CTD; 1 papers
- ATP2B3 (ATPase plasma membrane Ca2+ transporting 3): score 0.30; CTD; 1 papers
- BCL2 (BCL2 apoptosis regulator): score 0.30; CTD; 2 papers
- BCL2L1 (BCL2 like 1): score 0.30; CTD; 1 papers
- CACNA1D (calcium voltage-gated channel subunit alpha1 D): score 0.30; CTD; 2 papers
- CYP1B1 (cytochrome P450 family 1 subfamily B member 1): score 0.30; CTD; 1 papers
- GJA1 (gap junction protein alpha 1): score 0.30; CTD; 1 papers
- GJB1 (gap junction protein beta 1): score 0.30; CTD; 1 papers
- IGF1 (insulin like growth factor 1): score 0.30; CTD; 1 papers
- KCNJ5 (potassium inwardly rectifying channel subfamily J member 5): score 0.30; CTD; 2 papers
- KRAS (KRas proto-oncogene, GTPase): score 0.30; CTD; 4 papers
- MTRR (5-methyltetrahydrofolate-homocysteine methyltransferase reductase): score 0.30; CTD; 1 papers
- MUC2 (mucin 2, oligomeric mucus/gel-forming): score 0.30; CTD; 1 papers
- NF1 (neurofibromin 1): score 0.30; CTD; 1 papers
- PRL (prolactin): score 0.30; CTD; 2 papers
- PTMA (prothymosin alpha): score 0.30; CTD; 1 papers
- SELENOP (selenoprotein P): score 0.30; CTD; 1 papers
- SLC19A1 (solute carrier family 19 member 1): score 0.30; CTD; 1 papers
- TCN2 (transcobalamin 2): score 0.30; CTD; 1 papers
- TP53 (tumor protein p53): score 0.30; CTD; 1 papers
- TSHR (thyroid stimulating hormone receptor): score 0.30; CTD; 1 papers
- TXNRD1 (thioredoxin reductase 1): score 0.30; CTD; 1 papers
- VHL (von Hippel-Lindau tumor suppressor): score 0.30; CTD; 1 papers
- AIP (AHR interacting HSP90 co-chaperone): score 0.30; CTD; 1 papers
- ABCG2 (ATP binding cassette subfamily G member 2 (JR blood group)): score 0.30; CTD; 1 papers
- SUZ12 (SUZ12 polycomb repressive complex 2 subunit): score 0.30; CTD; 1 papers
- AMACR (alpha-methylacyl-CoA racemase): score 0.30; CTD; 1 papers
- TRPM7 (transient receptor potential cation channel subfamily M member 7): score 0.30; CTD; 1 papers
- MIR144 (microRNA 144): score 0.30; CTD; 1 papers
- MIR345 (microRNA 345): score 0.30; CTD; 1 papers
- MIR425 (microRNA 425): score 0.30; CTD; 1 papers
- MIR497 (microRNA 497): score 0.30; CTD; 1 papers

Disease: Adenoma, Basal Cell
UMLS: C0205646
